Organism: Mus musculus
Source: RegNetwork

Targets (6):
- Ints1 (integrator complex subunit 1)
- Ints3 (integrator complex subunit 3)
- Ints4 (integrator complex subunit 4)
- Ints5 (integrator complex subunit 5)
- Ints6 (integrator complex subunit 6)
- Ints9 (integrator complex subunit 9)

Regulator: Ints12 (integrator complex subunit 12)
